ATP6V1C1 (Homo sapiens): relations recorded in MSigDB transcription factor motif sets

ATP6V1C1 has its expression controlled by ARNT; EGR2; EGR3; JUN; MAX; MYC; REPIN1; SREBF1.